Woolly hair
Homo sapiens, Human Phenotype Ontology gene annotations

The term wooly hair refers to an abnormal variant of hair that is fine, with tightly coiled curls, and often hypopigmented. Optical microscopy may reveal the presence of tight spirals and a clear diameter reduction as compared with normal hair. Electron microscopy may show flat, oval hair shafts with reduced transversal diameter.

Identifier: HP:0002224
Synonyms: Kinked hair; Wooly hair
Parent terms: is a Abnormality of hair texture
Child terms with annotated genes: Woolly scalp hair (2)

Genes with this phenotype in their diseases (29):
- HRAS (HRas proto-oncogene, GTPase): Costello syndrome (ORPHA:3071, very frequent)
- KANK2 (KN motif and ankyrin repeat domains 2): wooly hair-palmoplantar keratoderma syndrome (OMIM:616099, 2/7)
- TUFT1 (tuftelin 1): woolly hair-skin fragility syndrome (OMIM:620415, 9/9)
- GAN (gigaxonin): Giant axonal neuropathy (ORPHA:643, frequent)
- PTPN11 (protein tyrosine phosphatase non-receptor type 11): Noonan syndrome 1 (OMIM:163950, 9/107)
- DSP (desmoplakin): arrhythmogenic cardiomyopathy with wooly hair and keratoderma (OMIM:605676, 13/14); Carvajal syndrome (ORPHA:65282, very frequent); cardiomyopathy, dilated, with wooly hair, keratoderma, and tooth agenesis (OMIM:615821, 1/1)
- IKBKG (inhibitor of nuclear factor kappa B kinase regulatory subunit gamma): Incontinentia pigmenti (ORPHA:464, occasional)
- AARS1 (alanyl-tRNA synthetase 1): trichothiodystrophy 8, nonphotosensitive (OMIM:619691, 2/2)
- KRT25 (keratin 25): Woolly hair (ORPHA:170, very frequent)
- DSC2 (desmocollin 2): arrhythmogenic right ventricular dysplasia 11 (OMIM:610476)
- MAP2K1 (mitogen-activated protein kinase kinase 1): Noonan syndrome 1 (OMIM:163950, 9/107)
- KRT74 (keratin 74): Woolly hair (ORPHA:170, very frequent); autosomal dominant wooly hair (OMIM:194300, 14/14)
- UBR5 (ubiquitin protein ligase E3 component n-recognin 5): neurodevelopmental disorder with speech delay and behavioral abnormalities (OMIM:621372, 1/1)
- ATP7A (ATPase copper transporting alpha): Menkes disease (ORPHA:565, very frequent)
- LIPH (lipase H): hypotrichosis 7 (OMIM:604379, occasional); Woolly hair (ORPHA:170, very frequent)
- SKIC2 (SKI2 subunit of superkiller complex): trichohepatoenteric syndrome 2 (OMIM:614602, 1/1); Trichohepatoenteric syndrome (ORPHA:84064, very frequent)
- EFNB1 (ephrin B1): Craniofrontonasal dysplasia (ORPHA:1520, frequent)
- JUP (junction plakoglobin): Naxos disease (OMIM:601214, 1/1); Naxos disease (ORPHA:34217, very frequent)
- MPLKIP (M-phase specific PLK1 interacting protein): trichothiodystrophy 4, nonphotosensitive (OMIM:234050)
- PADI3 (peptidyl arginine deiminase 3): Uncombable hair syndrome (ORPHA:1410, very frequent)
- KRT71 (keratin 71): Woolly hair (ORPHA:170, very frequent); hypotrichosis 13 (OMIM:615896, 3/3)
- TTC5 (tetratricopeptide repeat domain 5): neurodevelopmental disorder with cerebral atrophy and variable facial dysmorphism (OMIM:619244, 1/8)
- TGM3 (transglutaminase 3): Uncombable hair syndrome (ORPHA:1410, very frequent)
- ADAM17 (ADAM metallopeptidase domain 17): hypotrichosis 16 (OMIM:621490)
- PERP (p53 apoptosis effector related to PMP22): erythrokeratodermia variabilis et progressiva 7 (OMIM:619209, 1/1); Olmsted syndrome 2 (OMIM:619208, 2/4)
- BRAF (B-Raf proto-oncogene, serine/threonine kinase): Noonan syndrome 1 (OMIM:163950, 9/107)
- SKIC3 (SKI3 subunit of superkiller complex): trichohepatoenteric syndrome 1 (OMIM:222470); Trichohepatoenteric syndrome (ORPHA:84064, very frequent)
- LPAR6 (lysophosphatidic acid receptor 6): Woolly hair (ORPHA:170, very frequent); hypotrichosis 8 (OMIM:278150, 14/14)
- CCDC47 (coiled-coil domain containing 47): trichohepatoneurodevelopmental syndrome (OMIM:618268)

Genes in whose patients this phenotype was looked for and not seen (3):
- DSG2 (desmoglein 2): arrhythmogenic right ventricular dysplasia 10 (OMIM:610193, 0/8)
- DSP : arrhythmogenic right ventricular dysplasia 8 (OMIM:607450, 0/11)
- JUP : arrhythmogenic right ventricular dysplasia 12 (OMIM:611528, 0/3)

Further genes annotated to more specific terms (1):
PPP1R13L
